BIOCARTA_GH_PATHWAY
Mus musculus, MSigDB 2026.2.Mm, BioCarta pathways

Growth Hormone Signaling Pathway. Growth hormone plays a major role in regulating growth during childhood and adolescence and also regulates metabolism. Defects in growth hormone signaling can result in dwarfism and decreases in growth hormone levels with age have been suggested to play a role in the reduced function of some physiological systems. Growth hormone signals a response in cells through the growth hormone receptor, a member of the cytokine receptor gene family. Growth hormone causes the receptor to dimerize, activating the JAK2 protein kinase. The activity of JAK2 mediates many of the downstream responses to growth hormone through phosphorylation of STAT transcription factors, MAP kinases, other kinase cascades and molecules involved in metabolism like IRS-1. Factors like SOCS and SHP-1 appear to play a role in the down regulation of signaling by growth hormone and cytokines.

Members (28):
Insr, Srf, Stat5a, Pik3cg, Mapk3, Ghr, Slc2a4, Jak2, Ins2, Rps6ka1, Pik3r1, Socs1, Gh, Stat5b, Irs1, Shc1, Grb2, Hnf1a, Sos1, Plcg1, Mapk1, Raf1, Map2k1, Ptpn6, Pik3ca,
Prkca, Prkcb, Hras
